microRNA set: SMU1
Species: Homo sapiens
Database: miEAA, miRTarBase mature

microRNAs (103):
hsa-miR-124-3p, hsa-miR-1285-3p, hsa-miR-1296-5p, hsa-miR-153-5p, hsa-miR-181a-2-3p, hsa-miR-204-3p, hsa-miR-216a-5p, hsa-miR-219a-2-3p, hsa-miR-219b-3p, hsa-miR-25-3p, hsa-miR-30c-2-3p, hsa-miR-3187-5p, hsa-miR-3190-3p, hsa-miR-3190-5p, hsa-miR-32-5p, hsa-miR-363-3p, hsa-miR-367-3p, hsa-miR-3675-3p, hsa-miR-3680-3p, hsa-miR-3714, hsa-miR-3910, hsa-miR-3926, hsa-miR-3975, hsa-miR-4252, hsa-miR-4263,
hsa-miR-4275, hsa-miR-4282, hsa-miR-4325, hsa-miR-433-3p, hsa-miR-4470, hsa-miR-4480, hsa-miR-4496, hsa-miR-450b-5p, hsa-miR-4517, hsa-miR-452-5p, hsa-miR-4639-5p, hsa-miR-4646-5p, hsa-miR-4662a-5p, hsa-miR-4666a-5p, hsa-miR-4676-3p, hsa-miR-4676-5p, hsa-miR-4680-3p, hsa-miR-4684-5p, hsa-miR-4693-5p, hsa-miR-4698, hsa-miR-4699-5p, hsa-miR-4722-5p, hsa-miR-4747-5p, hsa-miR-4768-3p, hsa-miR-4775,
hsa-miR-4793-3p, hsa-miR-4795-5p, hsa-miR-4799-5p, hsa-miR-5003-3p, hsa-miR-506-3p, hsa-miR-507, hsa-miR-508-5p, hsa-miR-5189-5p, hsa-miR-5196-5p, hsa-miR-5197-5p, hsa-miR-548ac, hsa-miR-548at-3p, hsa-miR-548ay-3p, hsa-miR-548bb-3p, hsa-miR-548c-3p, hsa-miR-548d-3p, hsa-miR-548h-3p, hsa-miR-548o-3p, hsa-miR-548s, hsa-miR-548z, hsa-miR-551b-5p, hsa-miR-557, hsa-miR-570-3p, hsa-miR-575, hsa-miR-576-5p,
hsa-miR-590-3p, hsa-miR-599, hsa-miR-612, hsa-miR-634, hsa-miR-651-5p, hsa-miR-6512-3p, hsa-miR-661, hsa-miR-6720-5p, hsa-miR-6743-3p, hsa-miR-6771-3p, hsa-miR-6808-5p, hsa-miR-6844, hsa-miR-6849-3p, hsa-miR-6858-3p, hsa-miR-6860, hsa-miR-6893-5p, hsa-miR-7154-5p, hsa-miR-766-3p, hsa-miR-7703, hsa-miR-7849-3p, hsa-miR-8063, hsa-miR-890, hsa-miR-892c-3p, hsa-miR-9-5p, hsa-miR-92a-3p,
hsa-miR-92b-3p, hsa-miR-939-3p, hsa-miR-940
